Organism: Danio rerio
Source: Gene Ontology annotations
Aspect: molecular function
Evidence codes: IBA biological aspect of ancestor; IEA electronic annotation

Genes annotated directly (3):
- zp3a.1 (zona pellucida glycoprotein 3a, tandem duplicate 1): enables, IBA; IEA
- zp3.1 (zona pellucida glycoprotein 3, tandem duplicate 1): enables, IEA
- zp3.2 (zona pellucida glycoprotein 3, tandem duplicate 2): enables, IEA

Genes annotated directly: enables, IBA (7):
zp2.6, zp2.5, zp3c, zp3d.2, zp2.3, si:zfos-1505d6.3, zp2.1

GO term: structural constituent of egg coat
The action of a molecule that contributes to the structural integrity of an egg coat. An egg coat is a specialized extracellular matrix that surrounds the ovum of animals. The egg coat provides structural support and can play an essential role in oogenesis, fertilization and early development.
Identifier: GO:0035804
Parent terms: is a extracellular matrix structural constituent
